# spermatogenic failure 27

Organism: Danio rerio
Source: Alliance of Genome Resources disease annotations
Evidence codes: IEA electronic annotation

A spermatogenic failure characterized by multiple morphologic abnormalities of the sperm flagella, loss of the central pair of microtubules, loss of the inner dynein arms, and peripheral doublet disorganization of the flagella that has material basis in homozygous or compound heterozygous mutation in AK7 on chromosome 14q32.2.

Associated genes (2):
- ak7a (adenylate kinase 7a): implicated via orthology, IEA based on AK7 (Hsa)
- ak7b (adenylate kinase 7b): implicated via orthology, IEA based on AK7 (Hsa)

Identifier: DOID:0111928
Synonyms: AK7-RELATED CONDITION; SPGF27
Parent terms: is a autosomal recessive disease; is a spermatogenic failure
